# Hemogenic progenitor cell, Bone marrow

Organism: Mus musculus
Source: CellMarker 2.0
Tissue: Bone marrow
Condition: normal

Marker genes (3):
- Prom1 (prominin 1): reported as CD133; experiment (PMID 31921559)
- Cdh5 (cadherin 5): experiment (PMID 31921559)
- Sca‐1: experiment (PMID 31921559)

Papers: Chemical Cocktail Induces Hematopoietic Reprogramming and Expands Hematopoietic Stem/Progenitor Cells. Advanced science (Weinheim, Baden-Wurttemberg, Germany) 2020 (PMID 31921559)
